Compound: nifedipine
Species: Homo sapiens
Database: DSigDB
Evidence: ChEMBL activity

Targets (23):
- DRD1 (dopamine receptor D1): Potency 2592.8 nM
- NFE2L2 (NFE2 like bZIP transcription factor 2): Potency 12995.3 nM
- MAPK1 (mitogen-activated protein kinase 1): Potency 25118.9 nM
- NFKB1 (nuclear factor kappa B subunit 1): Potency 11220.2 nM
- CYP2C19 (cytochrome P450 family 2 subfamily C member 19): Potency 15848.9 nM
- APBA1 (amyloid beta precursor protein binding family A member 1): IC50 10100.0 nM; IC50 1120.0 nM
- KDM4E (lysine demethylase 4E): Potency 25118.9 nM; Potency 22387.2 nM; Potency 28183.8 nM; Potency 14125.4 nM
- MPHOSPH8 (M-phase phosphoprotein 8): Potency 39810.7 nM
- CYP3A4 (cytochrome P450 family 3 subfamily A member 4): Potency 12589.3 nM; AC50 12589.2 nM; Potency 10000.0 nM; AC50 10000.0 nM
- EHMT2 (euchromatic histone lysine methyltransferase 2): Potency 11220.2 nM; Potency 2993.5 nM; Potency 4466.8 nM; Potency 14125.4 nM
- CACNA1B (calcium voltage-gated channel subunit alpha1 B): IC50 10100.0 nM; IC50 1120.0 nM
- CYP2C9 (cytochrome P450 family 2 subfamily C member 9)
- HSD17B10 (hydroxysteroid 17-beta dehydrogenase 10): Potency 7943.3 nM; Potency 10000.0 nM
- HIF1A (hypoxia inducible factor 1 subunit alpha): Potency 1000.0 nM; Potency 501.2 nM
- CYP2D6 (cytochrome P450 family 2 subfamily D member 6 (gene/pseudogene))
- GMNN (geminin DNA replication inhibitor): Potency 12589.3 nM
- ALDH1A1 (aldehyde dehydrogenase 1 family member A1): Potency 15848.9 nM; Potency 8912.5 nM
- CBX1 (chromobox 1): Potency 35481.3 nM
- HPGD (15-hydroxyprostaglandin dehydrogenase): Potency 11220.2 nM
- MAPT (microtubule associated protein tau): Potency 12589.3 nM; Potency 3981.1 nM; Potency 19952.6 nM; Potency 14125.4 nM
- ATAD5 (ATPase family AAA domain containing 5): Potency 18348.9 nM; Potency 10322.5 nM
- CYP1A2 (cytochrome P450 family 1 subfamily A member 2): AC50 50.12 nM; AC50 39.81 nM
- BAZ2B (bromodomain adjacent to zinc finger domain 2B): Potency 39810.7 nM
